# familial temporal lobe epilepsy 5

Organism: Homo sapiens
Source: Rat Genome Database disease ontology annotations
Evidence codes: IAGP association of genotype and phenotype

A temporal lobe epilepsy that has material basis in heterozygous mutation in the CPA6 gene on chromosome 8q13.

Genes annotated directly (1):
- CPA6 (carboxypeptidase A6): IAGP from ClinVar; IAGP from OMIM; IAGP from ClinVar PMID:25741868; 1 more

Identifier: DOID:0060752
Synonyms: ETL5
Parent terms: is a autosomal dominant disease; is a autosomal recessive disease; is a temporal lobe epilepsy
